GO term: male germ cell proliferation
Species: Canis lupus familiaris
Database: Gene Ontology annotations
Description: The multiplication or reproduction of male germ cells, resulting in the expansion of a cell population.
Identifier: GO:0002176
Parent terms: is a germ cell proliferation
Aspect: biological process
Evidence codes: IEA electronic annotation

Genes annotated directly (1):
- DMRT1 (doublesex and mab-3 related transcription factor 1): involved in, IEA
